# negative regulation of cardiac muscle hypertrophy

Organism: Homo sapiens
Source: Harmonizome dataset GO Biological Process Annotations 2025
Set type: biological process
Association: gene-biological process associations from curated gene annotations
Measurement: association by literature curation

Any process that decreases the rate, frequency or extent of the enlargement or overgrowth of all or part of the heart due to an increase in size (not length) of individual cardiac muscle fibers, without cell division. (Gene Ontology, GO_0010614)

Genes (14):
- APLNR (apelin receptor)
- ATP2B4 (ATPase plasma membrane Ca2+ transporting 4)
- BMP10 (bone morphogenetic protein 10)
- CAV3 (caveolin 3)
- FOXO1 (forkhead box O1)
- GLRX3 (glutaredoxin 3)
- GSK3A (glycogen synthase kinase 3 alpha)
- LMNA (lamin A/C)
- MLIP (muscular LMNA interacting protein)
- NOTCH1 (notch receptor 1)
- P2RX4 (purinergic receptor P2X 4)
- PPARG (peroxisome proliferator activated receptor gamma)
- RGS2 (regulator of G protein signaling 2)
- SMAD4 (SMAD family member 4)

Link: http://amigo.geneontology.org/amigo/term/GO:0010614
